# Progressive supranuclear palsy

Organism: Homo sapiens
Source: Enrichr library Rare Diseases GeneRIF Gene Lists
Set type: genes associated with a disease
Resource: https://www.ncbi.nlm.nih.gov/gene/about-generif

Genes (107):
- SV2C (synaptic vesicle glycoprotein 2C)
- CRHR1 (corticotropin releasing hormone receptor 1)
- FBXO7 (F-box protein 7)
- F2RL1 (F2R like trypsin receptor 1)
- KIF13B (kinesin family member 13B)
- MIR147A (microRNA 147a)
- MAOA (monoamine oxidase A)
- UBB (ubiquitin B)
- PITX3 (paired like homeodomain 3)
- NGF (nerve growth factor)
- FABP3 (fatty acid binding protein 3)
- SPG7 (SPG7 matrix AAA peptidase subunit, paraplegin)
- IGLON5 (IgLON family member 5)
- SUMO1 (small ubiquitin like modifier 1)
- TREM2 (triggering receptor expressed on myeloid cells 2)
- SPP1 (secreted phosphoprotein 1)
- FKBP4 (FKBP prolyl isomerase 4)
- BDNF (brain derived neurotrophic factor)
- MINK1 (misshapen like kinase 1)
- ACP2 (acid phosphatase 2, lysosomal)
- GFAP (glial fibrillary acidic protein)
- PANK2 (pantothenate kinase 2)
- VEGFA (vascular endothelial growth factor A)
- DCTN1 (dynactin subunit 1)
- MAPT (microtubule associated protein tau)
- PRKAB1 (protein kinase AMP-activated non-catalytic subunit beta 1)
- MDK (midkine)
- ATP13A2 (ATPase cation transporting 13A2)
- NSF (N-ethylmaleimide sensitive factor, vesicle fusing ATPase)
- CHRM4 (cholinergic receptor muscarinic 4)
- PRKN (parkin RBR E3 ubiquitin protein ligase)
- ROBO3 (roundabout guidance receptor 3)
- GBA1 (glucosylceramidase beta 1)
- SORT1 (sortilin 1)
- SP1 (Sp1 transcription factor)
- TBK1 (TANK binding kinase 1)
- CHRM2 (cholinergic receptor muscarinic 2)
- CRYAB (crystallin alpha B)
- NAT2 (N-acetyltransferase 2)
- CHI3L1 (chitinase 3 like 1)
- MMP3 (matrix metallopeptidase 3)
- NPC2 (NPC intracellular cholesterol transporter 2)
- CHRM1 (cholinergic receptor muscarinic 1)
- APP (amyloid beta precursor protein)
- PACRG (parkin coregulated)
- CDK5 (cyclin dependent kinase 5)
- MTOR (mechanistic target of rapamycin kinase)
- LRRK2 (leucine rich repeat kinase 2)
- LOC643387
- SNCA (synuclein alpha)
- DPP10 (dipeptidyl peptidase like 10)
- RPS6KB1 (ribosomal protein S6 kinase B1)
- NUAK1 (NUAK family kinase 1)
- NR4A2 (nuclear receptor subfamily 4 group A member 2)
- STX6 (syntaxin 6)
- TGM3 (transglutaminase 3)
- MIR518E (microRNA 518e)
- MOBP (myelin associated oligodendrocyte basic protein)
- PIN1 (peptidylprolyl cis/trans isomerase, NIMA-interacting 1)
- GRK2 (G protein-coupled receptor kinase 2)
- PRNP (prion protein (Kanno blood group))
- WNT3 (Wnt family member 3)
- MAOB (monoamine oxidase B)
- LRG1 (leucine rich alpha-2-glycoprotein 1)
- ATXN2 (ataxin 2)
- PARK7 (Parkinsonism associated deglycase)
- PTN (pleiotrophin)
- PLAAT4 (phospholipase A and acyltransferase 4)
- CLU (clusterin)
- NPC1 (NPC intracellular cholesterol transporter 1)
- NEFL (neurofilament light chain)
- SOS1 (SOS Ras/Rac guanine nucleotide exchange factor 1)
- EIF2AK3 (eukaryotic translation initiation factor 2 alpha kinase 3)
- OGG1 (8-oxoguanine DNA glycosylase)
- PSEN2 (presenilin 2)
- ROCK2 (Rho associated coiled-coil containing protein kinase 2)
- HSPB2 (heat shock protein family B (small) member 2)
- GHRL (ghrelin and obestatin prepropeptide)
- SQSTM1 (sequestosome 1)
- SLC25A38 (solute carrier family 25 member 38)
- NOS1 (nitric oxide synthase 1)
- C9orf72 (C9orf72-SMCR8 complex subunit)
- PICALM (phosphatidylinositol binding clathrin assembly protein)
- GRN (granulin precursor)
- SPG11 (SPG11 vesicle trafficking associated, spatacsin)
- GSK3B (glycogen synthase kinase 3 beta)
- NRGN (neurogranin)
- STH (saitohin)
- FOXP2 (forkhead box P2)
- PSEN1 (presenilin 1)
- SDC3 (syndecan 3)
- SLC1A2 (solute carrier family 1 member 2)
- ROCK1 (Rho associated coiled-coil containing protein kinase 1)
- MIR132 (microRNA 132)
- IRS1 (insulin receptor substrate 1)
- TGM1 (transglutaminase 1)
- MMP9 (matrix metallopeptidase 9)
- APOE (apolipoprotein E)
- TGM2 (transglutaminase 2)
- CDK5R1 (cyclin dependent kinase 5 regulatory subunit 1)
- PTPRZ1 (protein tyrosine phosphatase receptor type Z1)
- CAPN2 (calpain 2)
- SMURF2 (SMAD specific E3 ubiquitin protein ligase 2)
- SPPL2C (signal peptide peptidase like 2C)
- PLA2G6 (phospholipase A2 group VI)
- TARDBP (TAR DNA binding protein)
- DDB2 (damage specific DNA binding protein 2)
